early-onset epilepsy 3
Mus musculus, Alliance of Genome Resources disease annotations

An epilepsy characterized by infantile or childhood onset of various types of seizures with variable global developmental delay and intellectual disability that has material basis in heterozygous mutation in the ATP6V0C gene on chromosome 16p13.3.

Identifier: DOID:0070472
Synonyms: early-onset epilepsy 3 with or without developmental delay; EPEO3
Parent terms: is a autosomal dominant disease; is a early-onset epilepsy
Evidence codes: IEA electronic annotation

Associated genes (1):
- Atp6v0c (ATPase, H+ transporting, lysosomal V0 subunit C): implicated via orthology, IEA based on ATP6V0C (Hsa), Vha16-3 (Dme)
